Organism: Mus musculus
Source: Alliance of Genome Resources disease annotations
Evidence codes: IEA electronic annotation

Associated genes (31):
- Akap6 (A kinase anchor protein 6): implicated via orthology, IEA based on AKAP6 (Hsa)
- Aspm (abnormal spindle microtubule assembly): marker via orthology, IEA based on ASPM (Hsa)
- Aurka (aurora kinase A): marker via orthology, IEA based on AURKA (Hsa)
- Brd7 (bromodomain containing 7): marker via orthology, IEA based on BRD7 (Hsa)
- Cap1 (cyclase associated actin cytoskeleton regulatory protein 1): implicated via orthology, IEA based on SRV2 (Sce)
- Cap2 (cyclase associated actin cytoskeleton regulatory protein 2): implicated via orthology, IEA based on SRV2 (Sce)
- Ccnb1 (cyclin B1): marker via orthology, IEA based on CCNB1 (Hsa)
- Ccng1 (cyclin G1): marker via orthology, IEA based on CCNG1 (Hsa)
- Ccr3 (C-C motif chemokine receptor 3): implicated via orthology, IEA based on CCR3 (Hsa)
- Daxx (Fas death domain-associated protein): implicated via orthology, IEA based on DAXX (Hsa)
- Ercc1 (excision repair cross-complementing rodent repair deficiency, complementation group 1): implicated via orthology, IEA based on ERCC1 (Hsa)
- Ercc2 (excision repair cross-complementing rodent repair deficiency, complementation group 2): implicated via orthology, IEA based on ERCC2 (Hsa)
- Fubp1 (far upstream element (FUSE) binding protein 1): marker via orthology, IEA based on FUBP1 (Hsa)
- Gstm1 (glutathione S-transferase, mu 1): implicated via orthology, IEA based on GSTM1 (Hsa)
- Gstm2 (glutathione S-transferase, mu 2): implicated via orthology, IEA based on GSTM1 (Hsa)
- Gstm3 (glutathione S-transferase, mu 3): implicated via orthology, IEA based on GSTM1 (Hsa)
- Gstm6 (glutathione S-transferase, mu 6): implicated via orthology, IEA based on GSTM1 (Hsa)
- Gstt1 (glutathione S-transferase, theta 1): implicated via orthology, IEA based on GSTT1 (Hsa)
- H19 (H19, imprinted maternally expressed transcript): implicated via orthology, IEA based on H19 (Hsa)
- Kif1b (kinesin family member 1B): implicated via orthology, IEA based on KIF1B (Hsa)
- Nme1 (NME/NM23 nucleoside diphosphate kinase 1): implicated via orthology, IEA based on NME1 (Hsa)
- Ntm (neurotrimin): marker via orthology, IEA based on NTM (Hsa)
- Plk1 (polo like kinase 1): marker via orthology, IEA based on PLK1 (Hsa)
- Plk3 (polo like kinase 3): marker via orthology, IEA based on PLK3 (Hsa)
- Ptges (prostaglandin E synthase): marker via orthology, IEA based on PTGES (Hsa)
- Rad51 (RAD51 recombinase): implicated via orthology, IEA based on RAD51 (Hsa)
- Runx3 (runt related transcription factor 3): marker via orthology, IEA based on RUNX3 (Hsa)
- Sparc (secreted acidic cysteine rich glycoprotein): marker via orthology, IEA based on SPARC (Hsa)
- Spink1 (serine peptidase inhibitor, Kazal type 1): marker via orthology, IEA based on SPINK1 (Hsa)
- Srsf3 (serine and arginine-rich splicing factor 3): marker via orthology, IEA based on SRSF3 (Hsa)
- Tab2 (TGF-beta activated kinase 1/MAP3K7 binding protein 2): implicated via orthology, IEA based on TAB2 (Hsa)

Further genes annotated to more specific terms (57):
- Trp53 (transformation related protein 53)
- Ccr5 (C-C motif chemokine receptor 5)
- Mtus1 (mitochondrial tumor suppressor 1)
- Amh (anti-Mullerian hormone)
- mt-Cytb (cytochrome b, mitochondrial)
- Ncoa4 (nuclear receptor coactivator 4)
- Akt2 (Akt serine/threonine kinase 2)
- Map2k6 (mitogen-activated protein kinase kinase 6)
- Timp4 (tissue inhibitor of metalloproteinase 4)
- Mmp13 (matrix metallopeptidase 13)
- Rhoa (ras homolog family member A)
- Map2k4 (mitogen-activated protein kinase kinase 4)
- Pramel13 (PRAME like 13)
- Mir23b (microRNA 23b)
- Kiss1 (KiSS-1 metastasis-suppressor)
- Ncam1 (neural cell adhesion molecule 1)
- Cyp24a1 (cytochrome P450, family 24, subfamily a, polypeptide 1)
- Pten (phosphatase and tensin homolog)
- Dusp1 (dual specificity phosphatase 1)
- Stk11 (serine/threonine kinase 11)
- Arid1a (AT-rich interaction domain 1A)
- Tff1 (trefoil factor 1)
- Ccnd3 (cyclin D3)
- Nme2 (NME/NM23 nucleoside diphosphate kinase 2)
- Bmp7 (bone morphogenetic protein 7)
- Socs1 (suppressor of cytokine signaling 1)
- Nras (Nras proto-oncogene, GTPase)
- Pak1 (p21 (RAC1) activated kinase 1)
- L1cam (L1 cell adhesion molecule)
- Rhoc (ras homolog family member C)
- Cd44 (CD44 antigen)
- Bsg (basigin)
- Six1 (sine oculis-related homeobox 1)
- Letmd1 (LETM1 domain containing 1)
- Prkci (protein kinase C, iota)
- Hras (Hras proto-oncogene, GTPase)
- Ptk2 (PTK2 protein tyrosine kinase 2)
- Cabin1 (calcineurin binding protein 1)
- Ccnd1 (cyclin D1)
- Hdac3 (histone deacetylase 3)
- Klk13 (kallikrein related-peptidase 13)
- Cav1 (caveolin 1, caveolae protein)
- Kras (Kras proto-oncogene, GTPase)
- Camk2n1 (calcium/calmodulin-dependent protein kinase II inhibitor 1)
- Ccne1 (cyclin E1)
- Il13 (interleukin 13)
- Arhgef10l (Rho guanine nucleotide exchange factor 10-like)
- Edn1 (endothelin 1)
- Casp6 (caspase 6)
- Wt1 (WT1 transcription factor)
- Map2k1 (mitogen-activated protein kinase kinase 1)
- Ehf (ets homologous factor)
- Smad2 (SMAD family member 2)
- Socs2 (suppressor of cytokine signaling 2)
- Prkca (protein kinase C, alpha)
- Prkcz (protein kinase C, zeta)
- Vegfd (vascular endothelial growth factor D)

Disease: ovary epithelial cancer
An ovarian cancer that is derives from ovarian surface epithelium.
Identifier: DOID:2152
Synonyms: epithelial tumor of ovary; malignant epithelial tumor of ovary; ovarian epithelial cancer; ovarian surface epithelial-stromal tumor
Parent terms: is a ovarian cancer; is a carcinoma; is a Glandular and Epithelial Neoplasms
Child terms with annotated genes: malignant ovarian surface epithelial-stromal neoplasm (57); ovarian endometrial cancer (1); Krukenberg carcinoma (1)
